GO term: cell adhesion mediator activity
Species: Caenorhabditis elegans
Database: Gene Ontology annotations
Description: The binding by a cell-adhesion protein on a cell surface to an adhesion molecule on another cell surface or an external substrate, to mediate adhesion of the cell to the external substrate or to another cell.
Identifier: GO:0098631
Synonyms: cell adhesion molecule; protein binding involved in cell adhesion
Parent terms: is a cell adhesion molecule binding
Child terms with annotated genes: laminin receptor activity (2); cell-cell adhesion mediator activity (7)
Aspect: molecular function
Evidence codes: IBA biological aspect of ancestor; IC inferred by curator

Genes annotated directly (2):
- dec-7 (Defecation cycle abnormal dec-7): enables, IC PMID:37067458
- igcm-3 (Ig-like domain-containing protein): enables, IBA

Further genes annotated to more specific terms (9):
- casy-1 (Calsyntenin C-terminal domain-containing protein;Secreted calsyntenin-1)
- dgn-1 (Dystroglycan 1)
- dgn-2 (Peptidase S72 domain-containing protein)
- ncam-1 (NCAM (neural cell adhesion molecule) homolog)
- rig-3 (Neuronal immunoglobulin domain-containing protein rig-3)
- rig-6 (Contactin rig-6)
- zig-1 (Zwei Ig domain protein zig-1)
- zig-11 (Ig-like domain-containing protein)
- zig-3 (Zwei Ig domain protein zig-3)
